# MAP kinase serine/threonine phosphatase activity

Organism: Homo sapiens
Source: Gene Ontology annotations
Aspect: molecular function
Evidence codes: IDA direct assay; IEA electronic annotation; ISS sequence or structural similarity

Catalysis of the reaction: MAP kinase threonine phosphate + H2O = MAP kinase threonine + phosphate and MAP kinase serine phosphate + H2O = MAP kinase serine + phosphate.

Genes annotated directly (2):
- DUSP4 (dual specificity phosphatase 4): enables, IDA PMID:7535768
- PPA1 (inorganic pyrophosphatase 1): enables, ISS; IEA

Identifier: GO:1990439
Parent terms: is a protein serine/threonine phosphatase activity; is a MAP kinase phosphatase activity
